Hydrurga leptonyx: curated Gene Ontology annotations
Source: UniProt-GOA
Evidence codes: ISS sequence or structural similarity

cytoplasm (cellular component, GO:0005737)
- SRY (Sex-determining region Y protein): located in, ISS

mitochondrial inner membrane (cellular component, GO:0005743)
- MT-ND4L (NADH-ubiquinone oxidoreductase chain 4L): located in, ISS
- MT-CYB (Cytochrome b): located in, ISS

nuclear speck (cellular component, GO:0016607)
- SRY: located in, ISS

nucleus (cellular component, GO:0005634)
- SRY: located in, ISS

respiratory chain complex I (cellular component, GO:0045271)
- MT-ND4L: part of, ISS

NADH dehydrogenase (ubiquinone) activity (molecular function, GO:0008137)
- MT-ND4L: enables, ISS
